negative regulation of long-term synaptic potentiation
Canis lupus familiaris, Gene Ontology annotations

Any process that stops, prevents or reduces the frequency, rate or extent of long-term synaptic potentiation.

Identifier: GO:1900272
Synonyms: down regulation of long-term synaptic potentiation; down-regulation of long-term synaptic potentiation; downregulation of long-term synaptic potentiation
Parent terms: is a negative regulation of biological process; is a regulation of long-term synaptic potentiation
Regulates: negatively regulates long-term synaptic potentiation
Aspect: biological process
Evidence codes: IEA electronic annotation

Genes annotated directly: involved in, IEA (5):
- ABL1 (ABL proto-oncogene 1, non-receptor tyrosine kinase)
- APOE (apolipoprotein E)
- C22orf39
- EPHA4 (EPH receptor A4)
- FAM107A (family with sequence similarity 107 member A)
